# Marginal zone B cell, Undefined

Organism: Homo sapiens
Source: CellMarker 2.0
Tissue: Undefined
Condition: normal

Marker genes (13):
- CR2 (complement C3d receptor 2): reported as CD21; company (PMID )
- PAX5 (paired box 5): company (PMID )
- PTPRC (protein tyrosine phosphatase receptor type C): reported as B220; company (PMID )
- NOTCH2 (notch receptor 2): company (PMID )
- CD40LG (CD40 ligand): company (PMID )
- ITGAE (integrin subunit alpha E): reported as CD103; company (PMID )
- CD180 (CD180 molecule): company (PMID )
- CD81 (CD81 molecule): company (PMID )
- EBF1 (EBF transcription factor 1): company (PMID )
- TNFRSF13C (TNF receptor superfamily member 13C): reported as CD268; company (PMID )
- CD1D (CD1d molecule): company (PMID )
- FCRL4 (Fc receptor like 4): reported as CD307d; company (PMID )
- CD9 (CD9 molecule): company (PMID )

Cell Ontology: CL:0000845
